Term: intestine
Species: Sus scrofa
Database: TISSUES (Jensen lab), knowledge channel; confidence from 1 to 5
Description: The tubular part of the alimentary canal that extends from the stomach to the anus.
Identifier: BTO:0000648
Parent terms: part of gastrointestinal tract
Child terms with annotated genes: intestinal mucosa (2); small intestine (104); large intestine (1); intestinal epithelium (2); colorectum (1); ileocecum (1)
Aspect: BrendaTissueOBO

Genes annotated directly: confidence 4, UniProtKB-RC (18):
AIF1, ATP5PF, COX7C, DBI, ERH, GAL, GIP, IL18, IL7, LAP3, LASP1, MTX2, PYY, SCT, SORBS2, SPINK4, SST, VIL1

Further genes annotated to more specific terms (104):
ALDH9A1, ANPEP, ANXA4, AOC1, APOC3, APP, ATP5F1A, ATP5F1D, ATP5IF1, ATP5MF, AURKB, B2M, B3GALNT1, B3GNT5, CALR, CAPN1, CAPZA2, CCL5, CCT6A, CFL1, CFTR, CKB, CKMT1A, CLCA1, CLIC1,
COX17, CSNK1A1, CSTB, CYP2C293, CYP3A22, D2HGDH, DAG1, DDOST, EEF1G, FABP1, FUT1, FUT2, GAPDH, GCG, GNLY, GOT2, GUCA2B, LEAP2, LGALS2, LGALS4, MDH2, MEA1, MTTP, NDUFB6, NUDT2,
PAQR7, PAQR8, PIGR, PLBD1, PPIA, PPP1R1B, PRDX2, PSMB4, PSMB8, REG3G, RPL10, RPL10A, RPL11, RPL13A, RPL15, RPL18, RPL21, RPL23, RPL27A, RPL29, RPL3, RPL31, RPL32, RPL34, RPL35,
RPL4, RPL5, RPL7A, RPLP0, RPLP2, RPS13, RPS15, RPS16, RPS19, RPS21, RPS9, S100A10, SCIN, SLC39A13, SLC39A7, SLC5A4, SNRPD2, SPAI-2, STXBP2, SUCLG2, TFF3, TFRC, TMPRSS15, TMSB4X, TPI1,
TSPAN31, U2AF1, VDAC3, VIP
